# SGPP1

Organism: Homo sapiens
Source: Enrichr library BioPlex 2017
Set type: proteins that physically interact with the named protein or belong to its complex
Resource: http://bioplex.hms.harvard.edu/

Genes (20):
- ADGRG5 (adhesion G protein-coupled receptor G5)
- ASIC4 (acid sensing ion channel subunit family member 4)
- CHST10 (carbohydrate sulfotransferase 10)
- DLK1 (delta like non-canonical Notch ligand 1)
- ERGIC3 (ERGIC and golgi 3)
- GABRE (gamma-aminobutyric acid type A receptor subunit epsilon)
- GDPD5 (glycerophosphodiester phosphodiesterase domain containing 5)
- LAMP3 (lysosome associated membrane protein 3)
- MAS1 (MAS1 proto-oncogene, G protein-coupled receptor)
- MCOLN3 (mucolipin TRP cation channel 3)
- PTH1R (parathyroid hormone 1 receptor)
- RHOT2 (ras homolog family member T2)
- SCGN (secretagogin, EF-hand calcium binding protein)
- SLC15A1 (solute carrier family 15 member 1)
- SLC22A9 (solute carrier family 22 member 9)
- SLC39A8 (solute carrier family 39 member 8)
- SLC7A1 (solute carrier family 7 member 1)
- SYP (synaptophysin)
- TM2D2 (TM2 domain containing 2)
- YIPF3 (Yip1 domain family member 3)
